Mature podocyte, Embryonic Kidney
Homo sapiens, CellMarker 2.0

Papers: Generation of Human PSC-Derived Kidney Organoids with Patterned Nephron Segments and a De Novo Vascular Network. Cell stem cell 2019 (PMID 31303547)
Tissue: Embryonic Kidney
Condition: normal

Marker genes (1):
- OLFM3 (olfactomedin 3): experiment (PMID 31303547)
